# GOCC_PHAGOCYTIC_VESICLE

Organism: Mus musculus
Source: MSigDB 2026.2.Mm, GO cellular component

phagocytic vesicle

Members (147):
- Myo1c (myosin IC)
- Rnf115 (ring finger protein 115)
- H2-M10.6 (histocompatibility 2, M region locus 10.6)
- Mcoln1 (mucolipin 1)
- Rab9 (RAB9, member RAS oncogene family)
- Unc93b1 (unc-93 homolog B1, TLR signaling regulator)
- Actg1 (actin, gamma, cytoplasmic 1)
- Rab7 (RAB7, member RAS oncogene family)
- H2-M10.1 (histocompatibility 2, M region locus 10.1)
- H2-M1 (histocompatibility 2, M region locus 1)
- Rap1a (Rap1a member of RAS oncogene family)
- Stxbp1 (syntaxin binding protein 1)
- H2-M11 (histocompatibility 2, M region locus 11)
- Stx4a (syntaxin 4A (placental))
- Capg (capping actin protein, gelsolin like)
- Vamp4 (vesicle-associated membrane protein 4)
- Calr (calreticulin)
- Becn1 (beclin 1, autophagy related)
- Mtmr4 (myotubularin related protein 4)
- Stx8 (syntaxin 8)
- H2-T22 (histocompatibility 2, T region locus 22)
- H2-K1 (histocompatibility 2, K1, K region)
- Lamp2 (lysosomal-associated membrane protein 2)
- Lamp1 (lysosomal-associated membrane protein 1)
- Pip4p2 (phosphatidylinositol-4,5-bisphosphate 4-phosphatase 2)
- Rab10 (RAB10, member RAS oncogene family)
- Tlr7 (toll-like receptor 7)
- Cd82 (CD82 antigen)
- Stxbp3 (syntaxin binding protein 3)
- Atg14 (autophagy related 14)
- Slamf1 (signaling lymphocytic activation molecule family member 1)
- Appl2 (adaptor protein, phosphotyrosine interaction, PH domain and leucine zipper containing 2)
- Rab7b (RAB7B, member RAS oncogene family)
- Snx3 (sorting nexin 3)
- Syt7 (synaptotagmin VII)
- Myh9 (myosin, heavy polypeptide 9, non-muscle)
- Abca1 (ATP-binding cassette, sub-family A member 1)
- Irgm1 (immunity-related GTPase family M member 1)
- Kif5b (kinesin family member 5B)
- H2-M5 (histocompatibility 2, M region locus 5)
- Rab12 (RAB12, member RAS oncogene family)
- Dnm2 (dynamin 2)
- Mtor (mechanistic target of rapamycin kinase)
- Rab5a (RAB5A, member RAS oncogene family)
- Rab11a (RAB11A, member RAS oncogene family)
- H2-M10.5 (histocompatibility 2, M region locus 10.5)
- Pfpl (pore forming protein-like)
- Ctss (cathepsin S)
- Rab8b (RAB8B, member RAS oncogene family)
- Slc11a1 (solute carrier family 11 (proton-coupled divalent metal ion transporters), member 1)
- Rab38 (RAB38, member RAS oncogene family)
- Flnb (filamin, beta)
- Nod1 (nucleotide-binding oligomerization domain containing 1)
- Rab14 (RAB14, member RAS oncogene family)
- Ambra1 (autophagy/beclin 1 regulator 1)
- H2-M10.2 (histocompatibility 2, M region locus 10.2)
- Rilp (Rab interacting lysosomal protein)
- Rab39
- Dmbt1 (deleted in malignant brain tumors 1)
- Zdhhc5 (zinc finger, DHHC domain containing 5)
- Rab22a (RAB22A, member RAS oncogene family)
- Stx12 (syntaxin 12)
- Rab8a (RAB8A, member RAS oncogene family)
- Anxa3 (annexin A3)
- Rab9b (RAB9B, member RAS oncogene family)
- Anxa11 (annexin A11)
- Havcr1 (hepatitis A virus cellular receptor 1)
- Cybb (cytochrome b-245, beta polypeptide)
- Uvrag (UV radiation resistance associated gene)
- H2-M2 (histocompatibility 2, M region locus 2)
- Cdc42ep4 (CDC42 effector protein 4)
- Syt11 (synaptotagmin XI)
- H2-M3 (histocompatibility 2, M region locus 3)
- Slc48a1 (solute carrier family 48 (heme transporter), member 1)
- Pip4p1 (phosphatidylinositol-4,5-bisphosphate 4-phosphatase 1)
- Tlr6 (toll-like receptor 6)
- Rab34 (RAB34, member RAS oncogene family)
- H2-Q4 (histocompatibility 2, Q region locus 4)
- Rab11fip5 (RAB11 family interacting protein 5 (class I))
- Nod2 (nucleotide-binding oligomerization domain containing 2)
- Inpp5b (inositol polyphosphate-5-phosphatase B)
- Zyx (zyxin)
- B2m (beta-2 microglobulin)
- H2-D1 (histocompatibility 2, D region locus 1)
- Unc13b (unc-13 homolog B)
- Stxbp4 (syntaxin binding protein 4)
- H2-T3 (histocompatibility 2, T region locus 3)
- Sec61a1 (SEC61 translocon subunit alpha 1)
- Rab43 (RAB43, member RAS oncogene family)
- Coro1a (coronin, actin binding protein 1A)
- Ocrl (OCRL, inositol polyphosphate-5-phosphatase)
- Slc9a9 (solute carrier family 9 (sodium/hydrogen exchanger), member 9)
- Tlr9 (toll-like receptor 9)
- H2-Q7 (histocompatibility 2, Q region locus 7)
- H2-M9 (histocompatibility 2, M region locus 9)
- Rapgef1 (Rap guanine nucleotide exchange factor (GEF) 1)
- H2-Q2 (histocompatibility 2, Q region locus 2)
- Appl1 (adaptor protein, phosphotyrosine interaction, PH domain and leucine zipper containing 1)
- Pik3c3 (phosphatidylinositol 3-kinase catalytic subunit type 3)
- H2-M10.4 (histocompatibility 2, M region locus 10.4)
- Mpo (myeloperoxidase)
- H2-M10.3 (histocompatibility 2, M region locus 10.3)
- Mpeg1 (macrophage expressed gene 1)
- Gsn (gelsolin)
- Vps26b (VPS26 retromer complex component B)
- Rab32 (RAB32, member RAS oncogene family)
- Clec4e (C-type lectin domain family 4, member e)
- H2-T24 (histocompatibility 2, T region locus 24)
- H2-Q10 (histocompatibility 2, Q region locus 10)
- Syk (spleen tyrosine kinase)
- Stx6 (syntaxin 6)
- Myo18a (myosin XVIIIA)
- Vamp8 (vesicle-associated membrane protein 8)
- Fmnl1 (formin-like 1)
- Lrrk2 (leucine-rich repeat kinase 2)
- Kif16b (kinesin family member 16B)
- Tlr1 (toll-like receptor 1)
- Adam8 (a disintegrin and metallopeptidase domain 8)
- Rab23 (RAB23, member RAS oncogene family)
- Cdc42ep2 (CDC42 effector protein 2)
- Was (Wiskott-Aldrich syndrome)
- Rab20 (RAB20, member RAS oncogene family)
- Vamp3 (vesicle-associated membrane protein 3)
- Hvcn1 (hydrogen voltage-gated channel 1)
- Elane (elastase, neutrophil expressed)
- H2-Q1 (histocompatibility 2, Q region locus 1)
- Tapbp (TAP binding protein)
- Rab31 (RAB31, member RAS oncogene family)
- Tap1 (transporter 1, ATP-binding cassette, sub-family B (MDR/TAP))
- Stxbp2 (syntaxin binding protein 2)
- Slc15a2 (solute carrier family 15 (H+/peptide transporter), member 2)
- Pld4 (phospholipase D family member 4)
- H2-T23 (histocompatibility 2, T region locus 23)
- 2410137M14Rik (RIKEN cDNA 2410137M14 gene)
- Tcirg1 (T cell, immune regulator 1, ATPase, H+ transporting, lysosomal V0 protein A3)
- Tlr2 (toll-like receptor 2)
- Cdc42 (cell division cycle 42)
- Evl (Ena-vasodilator stimulated phosphoprotein)
- Scimp (SLP adaptor and CSK interacting membrane protein)
- Vim (vimentin)
- Stx11 (syntaxin 11)
- Trim14 (tripartite motif-containing 14)
- H2-Q6 (histocompatibility 2, Q region locus 6)
- Pla2g5 (phospholipase A2, group V)
- Rab11b (RAB11B, member RAS oncogene family)
- Pikfyve (phosphoinositide kinase, FYVE type zinc finger containing)
- Srgap2 (SLIT-ROBO Rho GTPase activating protein 2)

Exact source: GO:0045335
